Organism: Homo sapiens
Source: Human Phenotype Ontology gene annotations

Genes with this phenotype in their diseases (4):
- GPR35 (G protein-coupled receptor 35): Primary sclerosing cholangitis (ORPHA:171, frequent)
- MST1 (macrophage stimulating 1): Primary sclerosing cholangitis (ORPHA:171, frequent)
- SEMA4D (semaphorin 4D): Primary sclerosing cholangitis (ORPHA:171, frequent)
- TCF4 (transcription factor 4): Primary sclerosing cholangitis (ORPHA:171, frequent)

Phenotype: Elevated alkaline phosphatase of hepatic origin
An abnormally increased level of liver isoforms of alkaline phosphatase, tissue-nonspecific isozyme in the blood.
Identifier: HP:0010638
Synonyms: Elevated ALP of hepatic origin
Parent terms: is a Elevated tissue non-specific alkaline phosphatase
